Organism: Homo sapiens
Source: ChEA3 tissue library, osteoblast
Content: genes co-expressed with the factor in samples of this tissue

Co-expressed genes (300):
ANXA6, CCNJL, WDR4, LRRC59, H3P6, ASCC2, ATAD3A, PHLDA2, SLC35A4, ARMC6, CTU2, GMPPB, ARPC4, CDR2L, SLC27A4, AGAP2, ARF1, DPP3, SEC13, HGH1, CPNE2, RHOC, TAGLN2, ZNF469, CD93,
MSN, YIF1B, AIMP2, POLR3H, MPV17L2, RP11-343C2.11, SLC38A12, DOLPP1, HPDL, SLC52A2, PKP1, ILK, ZFPL1, MAPKAPK2, SLC35B1, YKT6, GRB2, EMILIN2, SLC30A3, DAPK3, PRMT2IP, NFATC2, KLHL25, CTC-429P9.4, SNX12,
ENPEP, RP11-529K1.3, VARS1, SLC25A15, RRP9, GNA11, RUNX3, ERCC2, PUM3, TUBB6, PDCD11, MSRB1, POLR1G, RTL3, VASP, ERFE, YIF1A, STK32B, RP11-73M18.2, ISG20L2, AKT1, SLC25A25, DCPS, IMP4, SLC2A6,
PIGW, RHOG, MYBBP1A, DHX37, EIF2B3, RP11-989E6.13, POLR3D, RABEPK, HARS1, YRDC, NME1-NME2, CTD-2367A17.1, CHMP6, TIMM44, CNDP2, DDX49, KDM8, KIF21B, CD2BP2, TRMT61A, PWP1, ARPIN-AP3S2, CDR1, TAX1BP3, CAP1,
ZC3HC1, MDH2, KIT, VPS4A, CFL1, C17orf100, NOL6, BZW2, KCTD5, ABC13-47488600E17.1, DBNL, URM1, DNAJC11, HMGN1P13, FCRLA, CCM2, BAK1, GCDH, IPO4, LRRC8A, ST6GALNAC4, GTF2F1, COL5A3, PLEKHO1, SNRPCP13,
EDA, AP1B1, ARHGEF19, SLC5A6, MSTO1, EEF2KMT, C1orf74, SNAPC2, DPH2, BOP1, RIC8A, SH3GL1, NOC2L, CSRP1, RAB35, JADE3, ACTR5, R3HDM4, IKBKG, UBASH3B, RP11-49K24.6, PTPA, FPGS, EARS2, COPG1,
OGFOD1, POLDIP2, GPKOW, MON1A, RBM19, IL4R, ATP5MF-PTCD1, MLF2, PYCR3, PINX1, JAG1, RPSAP70, DARS2, FARSA, TOMM40L, EBNA1BP2, TGIF2-RAB5IF, URB2, CCDC22, GRWD1, CREB3L1, NXN, NAPA, TMEM109, KTI12,
NRL, RAB5C, TUBB2A, FSCN1, ICAM3, CNOT9, POP1, MICALL1, ZNF408, ZNF526, HEYL, MAPRE1, CSK, TUBA1C, ELOVL1, WDR77, B4GALT3, RP11-95M15.2, MIER2, FAM222A, BNIP3P17, CAPN1, HSPA8P4, LYN, SSR2,
SNAI2, DDX21, EIF5A, SEC23B, C3orf70, IKBKE, AWAT2, FCRLB, TOB2P1, TWF2, MARS2, ARSJ, ARMC7, RITA1, SLC35A2, TMEM177, ABHD6, LRRC20, WDR1, DDX54, ATP2B2, ACTR1A, TMEM121B, JMJD4, SPOUT1,
RASA3, ALG1, ARPC2, MOCS1, PACSIN2, RRAGA, FAM27E3, CTD-2616J11.11, FXR2, AMPH, LRWD1, DLAT, FHL3, DKC1, GTF3C2, CORO1A, SCYL1, ACO2, SRM, LARS2, MAMLD1, VPS37B, LINC02693, SNX11, MED8,
AP2M1, SLC25A13, HIRA, RPL23AP53, PLEKHB2, EHD1, PMM2, PUF60, PES1, NOP14, CCNE1, WDR46, RP11-864I4.1, IMPDH1, KCNQ5, ESRRA, SRPRB, DOLK, MECR, DGKZ, MAP2K3, SPINDOC, ABCF2, SH2D5, NDE1,
NOTCH3, RRP12, KRT8P14, SGTA, OGDH, ZBTB42, FASTKD4, SPDYE17, KNOP1, CHST10, GPR156, RELL2, ATIC, SH3PXD2B, BYSL, SNTG2, PRXL2B, TTLL12, NDUFS2, ARHGDIA, EPHB2, PDSS1, B4GALT2, NUP62, CCDC86

Transcription factor: PREB (prolactin regulatory element binding)
